GO Biological Process Annotations 2025
Organism: Homo sapiens
Source: Harmonizome
curated annotations of genes with biological processes

heme transport: ABCB6, ABCC5, FLVCR1, FLVCR2, SLC48A1
  The directed movement of heme, any compound of iron complexed in a porphyrin (tetrapyrrole) ring, into, out of or within a cell, or between cells, by means of some agent such as a transporter or pore. (Gene Ontology, GO_0015886)
cysteinyl-tRNA aminoacylation: CARS1, CARS2
  The process of coupling cysteine to cysteinyl-tRNA, catalyzed by cysteinyl-tRNA synthetase. In tRNA aminoacylation, the amino acid is first activated by linkage to AMP and then transferred to either the 2'- or the 3'-hydroxyl group of the 3'-adenosine residue of the tRNA. (Gene Ontology, GO_0006423)
nucleobase transport: AQP9, SLC23A1, SLC28A1, SLC29A1, SLC29A2, SLC29A3
  The directed movement of a nucleobase, any nitrogenous base that is a constituent of a nucleoside, nucleotide, or nucleic acid, into, out of or within a cell, or between cells, by means of some agent such as a transporter or pore. (Gene Ontology, GO_0015851)
regulation of glycogen catabolic process: INS, PHKA1, PHKG2, PPP1R3B
  Any process that modulates the frequency, rate or extent of the chemical reactions and pathways resulting in the breakdown of glycogen. (Gene Ontology, GO_0005981)
propylene metabolic process: GPRIN1
  The chemical reactions and pathways involving propylene, an alkene produced by catalytic or thermal cracking of hydrocarbons or as a by-product of petroleum refining. It is used mainly in the preparation of alkylates for gasoline and in the production of polypropylene, acrylonitrile, propylene oxide and a number of other industrial chemicals. (Gene Ontology, GO_0018964)
XMP biosynthetic process: ATIC, GART, PAICS, PFAS
acetylcholine metabolic process: ACHE, BCHE, SH2D3C, SLC44A4, SLC5A7
  The chemical reactions and pathways involving acetylcholine, the acetic acid ester of the organic base choline. Acetylcholine is a major neurotransmitter and neuromodulator both in the central and peripheral nervous systems. It also acts as a paracrine signal in various non-neural tissues. (Gene Ontology, GO_0008291)
tRNA wobble cytosine modification: ALKBH1, NAT10, NSUN3
constitutive secretory pathway: RAB3A, RAB43, TMEM167A, TMEM167B, TRAPPC11
  A process of exocytosis found in all eukaryotic cells, in which transport vesicles destined for the plasma membrane leave the trans-Golgi network in a steady stream. Upon exocytosis, the membrane proteins and lipids in these vesicles provide new components for the plasma membrane, and the soluble proteins inside the vesicles are released into the extracellular space. (Gene Ontology, GO_0045054)
negative regulation of fibroblast migration: DDX18, FGF13, HYAL2, ITGB1BP1, MACIR, RNASE1
  Any process that decreases the rate, frequency or extent of fibroblast cell migration. Fibroblast cell migration is accomplished by extension and retraction of a pseudopodium. (Gene Ontology, GO_0010764)
positive regulation of macrophage tolerance induction: IRAK3
  Any process that increases the frequency, rate, or extent of B cell tolerance induction. (Gene Ontology, GO_0010933)
peptidyl-lysine propionylation: EP300
response to diacyl bacterial lipopeptide: CD36, NDUFA2, TLR2, TLR6
  Any process that results in a change in state or activity of a cell or an organism (in terms of movement, secretion, enzyme production, gene expression, etc.) as a result of a diacylated bacterial lipopeptide stimulus. (Gene Ontology, GO_0071724)
dermatan sulfate proteoglycan biosynthetic process: B3GALT6, B3GAT3, CSGALNACT1, CSGALNACT2
  The chemical reactions and pathways resulting in the formation of dermatan sulfate proteoglycan, any glycoprotein whose glycosaminoglycan units are dermatan sulfate (chondroitin sulfate B). Dermatan sulfate is a glycosaminoglycan with repeats consisting of beta-(1,4)-linked L-iduronyl-beta-(1,3)-N-acetyl-D-galactosamine 4-sulfate units. (Gene Ontology, GO_0050651)
telencephalon regionalization: BMP2, SIX3
  The regionalization process that creates areas within the forebrain that will direct the behavior of cell migration in differentiation as the telencephalon develops. (Gene Ontology, GO_0021978)
endocardial cell fate commitment: ACVR1
  The commitment of a cell to an endocardial cell fate and its capacity to differentiate into an endocardial cell. An endocardial cell is a specialized endothelial cell that makes up the endocardium portion of the heart. (Gene Ontology, GO_0060957)
negative regulation of sperm capacitation: PAEP
negative regulation of N-terminal protein palmitoylation: HHATL
  Any process that decreases the rate frequency or extent of the covalent attachment of a palmitoyl group to the N-terminal amino acid residue of a protein. (Gene Ontology, GO_0060262)
sarcosine catabolic process: SARDH
neuroblast differentiation: SIX3, TAFA1
  The process in which a relatively unspecialized cell acquires specialized features of a neuroblast. There are at least four stages through which the pluripotent cells of epiblast or blastula become neuroblasts. (Gene Ontology, GO_0014016)
cell migration in diencephalon: FOXB1
  The orderly movement of a cell that will reside in the diencephalon. (Gene Ontology, GO_0061381)
glutamine biosynthetic process: GLUL, LGSN
  The chemical reactions and pathways resulting in the formation of glutamine, 2-amino-4-carbamoylbutanoic acid. (Gene Ontology, GO_0006542)
regulation of axon guidance: KIF21A, MYCBP2, NOVA2, POU4F2, TUBB2B, YTHDF1
  Any process that modulates the frequency, rate or extent of axon guidance. (Gene Ontology, GO_1902667)
phosphatidylglycerol catabolic process: PLA2G4A
axonemal microtubule depolymerization: KIF19
  The removal of tubulin heterodimers from one or both ends of an axonemal microtubule. An axonemal microtubule is a microtubule in the axoneme of a cilium or flagellum; an axoneme contains nine modified doublet microtubules surrounding a pair of single microtubules. (Gene Ontology, GO_0060404)
FMN metabolic process: RFK
  The chemical reactions and pathways involving FMN, riboflavin 5'-(dihydrogen phosphate), a coenzyme for a number of oxidative enzymes including NADH dehydrogenase. (Gene Ontology, GO_0046444)
benzoyl-CoA metabolic process: GLYAT
mitochondrial RNA surveillance: SUPV3L1
  The set of processes involved in identifying and degrading defective or aberrant RNAs that takes place in the mitochondrion. (Gene Ontology, GO_2000827)
leukotriene catabolic process: CYP4F12, CYP4F2, CYP4F3, DPEP1, DPEP2
  The chemical reactions and pathways resulting in the breakdown of a leukotriene, a pharmacologically active substance derived from a polyunsaturated fatty acid, such as arachidonic acid. (Gene Ontology, GO_0036100)
disaccharide catabolic process: LCT, MGAM, PMEL, TREH
  The chemical reactions and pathways resulting in the breakdown of disaccharides, sugars composed of two monosaccharide units. (Gene Ontology, GO_0046352)
